Gene list: anterior pretectal nucleus, ventral core part
Species: Mus musculus
Database: Enrichr library Allen Brain Atlas
Set type: genes expressed above or below the brain average in a brain structure
Resource: http://www.brain-map.org/

Up-regulated or higher (301):
Snx29, Hmx3, Syt9, Stag3, Shroom4, Nell1, Nxph1, Rnf220, Irf6, Entpd1, Lbr, Rgs6, Tmem45b, Edil3, Tsga13, C1ql2, Med12l, Unkl, Ccdc110, Cdc25c, Or52b4, Tbc1d22a, Duox1, Tspan2, Plekhg1,
Adarb1, Trpm1, Mboat1, Cubn, Rcn2, Kirrel1, Mettl15, Rccd1, Septin10, Nat8l, Eml2, Ache, Rcan2, Pemt, Rpl24, Mobp, Grid2ip, Prap1, Gip, Ribc1, Tanc1, Lyg2, Gnrhr, Rgs16, Tcf7l2,
Zmat4, Amtn, Bace2, Or52i2, Grin3a, C8g, Prkcd, Esrrb, Ffar3, Dusp12, Ttpa, Tektl1, Mex3c, Osbpl9, Hjurp, Dmrt1, Mical2, Dipk1c, C16ORF96, Chfr, Fzd5, Ppie, Reep2, Tiparp, Kntc1,
Or2b11, Grp, Tubd1, Zdhhc22, B3gat3, Or51d1, Sp1, Apoa1, Cib1, Tdp1, Cbln4, Sema5b, Llgl1, Cdca3, Wnt5b, Glra3, Slc29a1, Adgrf5, Stxbp6, Spata3, Slco4c1, Nova1, Supv3l1, Lrrcc1, Calcr,
Plcb4, Slc46a3, Pth2r, Rnase9, Abcg8, Wnt9a, Specc1, Arl9, Slitrk6, Cd44, Ptov1, Adra2b, Has1, Smad7, Tmem212, Cbln1, Actl9, Slc7a13, Pdp1, Gabra1, Grin2d, Ang, Minpp1, Elavl2, Txk,
Zfp423, Ndufv1, Kcnab3, Zfp14, Hcn2, Cer1, Cdh24, Cd83, Rnaseh2b, Adamts13, KRTAP13-2, Pou4f3, Shisal1, Tnc, Galnt14, ZNF502, Tnnt1, Flt3, Cachd1, Ltbp3, Map3k14, Slc45a1, Nrip2, Lhfpl2, Tmem163,
Bpifb3, Gstcd, TAS2R10, Opalin, LOC730159, Rwdd4a, Tlr3, Pitx2, Npas1, Vamp1, Vwa5b2, Cacna1g, Pld5, Stx5a, Klf7, Tnks, Nudt13, Csrp1, Glp1r, Spink1, Lipi, Ramp3, Chrna4, Hes3, Chst3,
Kif5a, Sema6a, Gbp6, Chrm5, OR1I1, Hsf2bp, Zfp580, Prss57, Irag1, Abcc8, Th, Epha2, Rims3, Mrpl51, Sertad3, Bcl7a, Apoc4, Rtp1, Atp8b3, Spock3, Alg9, Slc34a3, Cst8, Otop3, Necap2,
Sars2, Ttn, Or4k5, Il33, Cldnd2, Map4k2, Scn2b, Clcf1, Htr2c, Trpm6, Cnksr3, Panx2, Loxl3, Slc17a6, Chsy1, Spats1, Snapc2, Col16a1, Tmem239, Foxh1, Fen1, Phex, Gfra4, Cit, Insc,
Ddx4, Aldh1l1, Rfx6, Agxt2, Dpy19l2, Batf3, Gabrb2, Gpt2, Slfnl1, Nefh, Prc1, Kcna2, Ccdc82, Zswim5, Ikzf4, Trip13, Lypd6b, Disp3, Dnajc6, Sftpd, Ambp, Bend6, Wscd1, St3gal6, Epha1,
Tsks, Pstpip1, ZNF358, Ptgds, Smarcd2, Rgs8, Fzd1, Cnot10, H2aj, Chrm2, Sema3f, Gpr33, Rnd1, Lrrtm1, Caprin2, Axin2, Ptpn11, Ahr, Gabra4, Rasl11a, Pdcd1lg2, Samd5, Gng3, Hlf, Erp27,
Cdh7, Il10, Arl5b, Zbtb6, Ccbe1, Lbh, Epha8, Ptger3, Atp2c1, Susd5, Tdp2, Tcf7l1, Ntng1, Btbd16, Ybey, Gpr151, Irx2, Cavin4, Bud23, Rbms3, Clec14a, Slc7a6, Shd, Nr1d2, ZNF726,
Tshb

Down-regulated or lower (300):
Il16, Dhx29, Nup43, Adamts6, Pcdh8, Foxo1, C8ORF37, Kctd6, Tmem185b, Htr3a, Niban1, Esr2, Nab2, Alpk2, Fancg, Slc44a3, Creb3l3, Zfp354a, Snta1, Tmem69, Epgn, Aste1, Kbtbd12, Tst, Cdc42bpg,
Bbox1, Pnrc2, Sh2d1a, Hpcal1, Aldh4a1, Tor1a, Gucy2d, Cpsf4l, Gpam, SULT1C3, Zdhhc13, Ror1, Mgam, Chmp2b, Gfus, Pak2, Cntf, Cfap68, F2, Bpifb2, Ephx1, Nphs2, Smad5, ZNF623, Lclat1,
Kng1, Ppfia2, Cep192, Bhmt, Sardh, Taf6l, HIST1H2BI, C11ORF86, Mrps23, Irx4, Sox6, Zbp1, Prlhr, Heatr3, Scamp4, Tbl1x, Dnase1l1, Derl3, Tlr8, Srbd1, Gp6, Rab4b, Fosl2, Ccdc80, Snx11,
AKR1C3, Lgi4, Il7, Trp53inp1, Nuf2, Ccl2, Zfp474, Pcdhgb6, Fhad1, Smpdl3a, Fgf6, Wfdc9, Tmem9b, Stat4, Capza3, Sfrp1, Cripto, Pip5k1b, Atf1, Slc35d1, Mr1, Impg2, Vkorc1, St8sia4, Tmem190,
Lrrc58, Miox, Btg3, Orc5, C2ORF50, Actn4, Ttr, Mpeg1, Tm2d2, Trmt9b, Calhm6, Aox1, Ptgr1, Clybl, Larp1, Ccdc83, Tac2, Mcrs1, Zswim3, Copb2, Irgc, Crp, Zfand5, Qpct, KIAA0101,
Cd274, Fabp6, C12ORF42, Tnip3, Adgrg3, Krt84, Dnaja4, Dedd2, Cdc14b, Accs, Adamts12, Prkaa2, Chlsn, Gabra2, Ddah2, Rnf40, OR5J2, Tnfrsf11b, Zdhhc21, Krtcap2, Lrrc8a, Cep350, Slc68a1, Dnase2a, Nmur2,
Kif12, Ccnb2, Siglecl1, Cul7, Pla2g2c, Adgrg6, Pnmt, Lrit2, Seh1l, Mbnl3, Sell, Laptm4b, Stk36, Nudt16, Pabpc4, Txn1, Tex22, Zkscan17, Layn, Ttll8, Sdcbp2, Agr3, Sim1, Yap1, Lrrc63,
Catsper3, S100a6, Cela2a, Dpp3, Surf4, Hps4, Rsbn1l, Zdhhc19, Peli1, Prelp, Cimap1c, Zdhhc18, Tm6sf1, Ptprg, Gbp4, Susd3, Cyp24a1, Abhd5, Tmtc1, Bcl2a1a, Rbp4, Dpyd, Itgb5, Apoc2, Fxyd1,
Gprc6a, Bpifa2, Zc3h12c, Krt31, Cep152, Noxo1, Hesx1, Klf11, Lvrn, Cenpn, Smad6, Birc5, Trim24, Zfp346, Dennd3, Prss22, Slc25a31, Adh7, Slc24a4, Lrp10, Myh3, Ehd2, Gpr45, Xirp1, Igfbp1,
Kcnmb1, Rspo2, Tmem117, Tspan31, Sp110, Cct6b, Nr4a3, Zfp518a, Pcsk9, Acer1, Cebpe, Liph, Slc15a3, Palmd, Tcta, Padi1, Fezf1, Tigd4, Senp1, Plbd1, Eif4enif1, Taf4b, Hbp1, Stard13, Sh3bgrl,
Sgsh, TAS2R7, Hmgcl, PIH1D3, Ca3, Gns, Plscr4, Bcorl1, Mmp11, Fbxw9, Myo1e, Abhd2, Gab2, B3gat2, Spata13, Ctdspl, Adamtsl5, Cd72, CYP2C8, C1ORF228, Slc39a12, Cxcl10, Cisd3, Tctn2, TAS2R40,
Tmem107, Nras, Nxn, Supt7l, Pard3, Sdf2l1, C15ORF57, Rnf139, Shpk, Fdxacb1, Atf3, ADH1C, Nuak1, Lat2, Btk, Stk4, Pag1, B3gnt7, Creb1, Mgmt, Ckap2l, Ptgs2, Nol4, Stat5b, Rpap1
